Organism: Homo sapiens
Source: DisGeNET, all sources
Class: Disease or Syndrome

Score 0.3 or more (1):
- SOST (sclerostin)

Score 0.1 to 0.3 (2):
ANKH, CDKL5

Score below 0.1, mostly text-mined (5):
- CDA (cytidine deaminase)
- GRIA2 (glutamate ionotropic receptor AMPA type subunit 2)
- CXCL8 (C-X-C motif chemokine ligand 8)
- NPPA (natriuretic peptide A)
- CLIP1 (CAP-Gly domain containing linker protein 1)

Disease: CRANIODIAPHYSEAL DYSPLASIA, AUTOSOMAL DOMINANT (disorder)
UMLS: C2675746
